microRNA set: PPIL1
Species: Homo sapiens
Database: miEAA, NPInter mature

microRNAs (51):
- hsa-miR-32-3p
- hsa-miR-1911-3p
- hsa-miR-361-3p
- hsa-miR-181d-5p
- hsa-miR-337-3p
- hsa-miR-19a-3p
- hsa-miR-203a-3p
- hsa-miR-222-3p
- hsa-miR-4271
- hsa-miR-3128
- hsa-miR-539-5p
- hsa-miR-647
- hsa-miR-15b-3p
- hsa-miR-615-3p
- hsa-miR-586
- hsa-miR-3166
- hsa-miR-15a-3p
- hsa-miR-195-3p
- hsa-miR-15b-5p
- hsa-miR-637
- hsa-miR-3185
- hsa-miR-103a-2-5p
- hsa-miR-3074-3p
- hsa-miR-625-3p
- hsa-miR-2115-3p
- hsa-miR-19b-1-5p
- hsa-miR-4251
- hsa-miR-527
- hsa-miR-617
- hsa-miR-518a-3p
- hsa-miR-1276
- hsa-miR-2278
- hsa-miR-875-3p
- hsa-miR-1206
- hsa-miR-181b-5p
- hsa-miR-107
- hsa-miR-4310
- hsa-miR-221-3p
- hsa-miR-375-3p
- hsa-miR-584-5p
- hsa-miR-16-1-3p
- hsa-miR-181a-2-3p
- hsa-miR-424-3p
- hsa-miR-331-3p
- hsa-miR-499a-3p
- hsa-miR-2113
- hsa-miR-105-3p
- hsa-miR-1275
- hsa-miR-497-3p
- hsa-miR-504-5p
- hsa-miR-218-2-3p
